PMC10247733-41408 2023 863 MOESM2 ESM.pdf-567-ZNF135 ZNF135
Homo sapiens, Enrichr library Rummagene transcription factors

Study: PMC10247733
Set type: gene sets mined from supplementary tables of open-access papers
Resource: https://rummagene.com/

Genes (19):
ZNF180, ZNF185, ZNF431, ZNF146, ZNF202, ZNF2, ZNF670, ZNF182, ZNF169, ZNF205, ZNF143, ZNF189, ZNF184, ZNF148, ZNF124, ZNF174, ZNF136, ZNF18, ZNF142
